# NEUROD6 (neuronal differentiation 6)

Organism: Homo sapiens
Source: ChEA3 tissue library, circulatory
Content: genes co-expressed with the factor in samples of this tissue

Co-expressed genes (300):
OR6K6, OR5M1, PTMAP6, LCE3E, RP11-19N8.6, OR51F1, OR51G2, OR5M10, OR9G1, RP11-384D10.1, RP11-277J24.1, NF1P1, CRIPTOP1, GSTA11P, OR4K4P, RP1-188K17.2, ARL2BPP10, MTND6P20, DADB-110M10.7, OR5H4P, XXBAC-BPG32J3.19, GPR6, RP11-424E7.6, RP11-1267H10.1, RP11-993B23.1,
AE000660.21, MTND6P2, RP3-358H7.1, OR5BH1P, NIP7P1, OR10R2, CTD-2542C24.9, RP4-591B8.3, RP11-481A20.4, CTD-2008O4.1, RP11-496I2.8, RP11-593F5.1, OR9I3P, TAS2R39, RP11-626I20.2, RP11-335L23.2, OR8J3, TRAV16, KRTAP21-4P, RP11-588H23.5, RP13-75G22.1, MGAT4D, DEFB129, RP11-380N8.6, SPANXN2,
RP11-556G22.1, DNAJC19P7, RP11-1195F20.7, OR9I1, RP11-536C10.20, SLC16A1P1, OR13D2P, LELP1, RP11-410C4.2, TRIM64FP, KCNK18, IGLV3-12, RP11-234P3.2, AC236040.1, AC009237.10, RP11-400G3.5, H2AC3P, UGT2B25P, OR2A12, OR1C1, C10orf53, OR13C1P, TMSB4XP6, CABYRP1, RPL13AP5,
AC010525.5, RP11-483E23.3, OR11G2, NLRP4, AC104698.2, CTD-2272D18.2, FATE1, OR6K3, RP13-177J6.3, SLC20A1P3, SLC6A5, GCSHP4, RP11-330C7.4, AC127383.1, SEPTIN14P8, KIR3DL1, OR51D1, RP11-379I19.2, SCRT2, UQCRC2P1, RP11-138H8.4, RP11-642D6.1, DMAC1P1, KRTAP10-6, RP11-136F16.2,
OR2Z1, AL022397.1, OR7E100P, FER1L6, OR4K2, OR4U1P, AC005351.1, MORF4L1P7, SPAM1, NTAN1P3, AC005255.3, RP1-138B7.4, NDFIP1P1, HMGB1P7, HSD11B1, TREML2, MTCO1P29, GOLGA8Q, IL36B, ITGB1P1, ATP7B, RP5-935K16.2, OR52S1P, RP11-96O20.4, LACC1,
RBMY2JP, KRTAP10-7, RP6-43L17.2, IQUB, AHCYP5, RP11-47F1.1, RP11-69H7.4, RP11-432B6.3, OR4D10, DUSP12P1, EEF1B2P3, RP11-159D12.5, TEX55, GCG, OR52A5, KRTAP27-1, OR4P4, RP11-510I21.1, RP1-28C20.1, TRAV1-1, IL36RN, ASAH2B, TRIM64C, AC026348.1, RPL6P9,
OR1S2, IL24, MAGEA2, OR4F6, OR5P4P, RP11-459D20.1, TRBV23OR9-2, TIMM8AP1, HMGN1P30, SERF1AP1, CTC-461H2.2, FSHB, RP11-611O2.3, CTB-79E8.3, KRT16P3, CTC-422A18.1, GLYATL3, HEPHL1, APLF, OR52E8, ADAMTS6, GPR32P1, PRR32, DEFB130A, OR5W2,
RP11-1236K1.1, RP11-213L8.1, RP11-21C4.5, RP11-719C20.1, SI, RP11-81M19.1, RP11-846F4.14, RP11-744K17.3, ENOX1, RP11-182J1.11, OR4C50P, RP11-434J24.3, SCGB1D2, RP11-195C7.3, GARIN3, KLF2P4, VN1R92P, RP11-22C8.1, IGLV11-55, RP11-402P6.12, OR6S1, RP11-72I18.1, FIP1L1, GRXCR1, ZNF354B,
AC079780.3, RPSAP64, LRRC15, RP11-129O7.2, SAR1A, FAM47A, SOX14, AC090094.1, OR4C15, COX6CP5, SIGLEC22P, MTND6P16, RP11-707M1.1, FGF7, LCA5, VN1R10P, OR11H3P, OR9A2, POTEA, TRIM40, IL17A, RP11-536C10.26, RP11-140C5.3, TMEM232, NRSN1,
FCF1P8, CETN3, FAP, CH17-78J1.1, OR4C13, RP11-395B20.2, RP11-510N19.3, TAAR3P, VN1R8P, RP11-146P2.1, IGHV3OR16-12, RP11-719N22.1, MMP26, OR7E5P, RP1-72A23.1, CFAP43, FAM166AP7, RPL17P46, RP11-61K20.1, LL22NC03-123E1.5, TOMM22P2, RP11-72K17.2, NANOGNBP2, OR4A9P, CTA-369K23.1,
RP11-241F15.5, DPP4, OR5BL1P, TRAV2, PDCL2P2, RP11-348H3.4, OR52E3P, RGS9, RP5-837O21.2, RP11-65B7.2, OR4C16, DEFB122, RP11-557C9.1, BTBD8, RPS27P16, RP5-884C9.3, IFT38, RP11-697G4.4, IMPACT, OR5K1, COMMD3-BMI1, RP11-179D22.1, RP11-109M19.4, ANKRA2, FST,
AC114760.1, RP11-184J23.2, RP11-397J20.1, AC013267.1, RP11-359M6.2, KCNK10, RP1-273P12.1, NPR3, MEMO1P3, MTND5P6, RP3-461F17.2, CTC-436K13.4, UGT2A3P7, RP4-777O23.3, FCF1P4, OR10K2, STEAP2, RP11-375A20.1, CDYL, FAM231B, RPS24P12, IRF2, LNP1, BASP1P1, SEMA3E
